Organism: Mus musculus
Source: Mouse Genome Informatics, Mammalian Phenotype annotations of single-gene genotypes

Genes whose perturbation gives this phenotype (7):
- Adamts20 (ADAM metallopeptidase with thrombospondin type 1 motif 20): Adamts20<bt-2R>/Adamts20<bt-2R>; Adamts20<bt-1R>/Adamts20<bt-1R>; Adamts20<bt-Bei1>/Adamts20<bt-Bei1> PMID:12925592; 18 more
- bt2: bt2/bt2
- bt3: bt3/bt3
- Kit (Kit proto-oncogene receptor tyrosine kinase): Kit<W-bd>/Kit<+>; Kit<W-27H>/Kit<W-27H>
- Lmx1a (LIM homeobox transcription factor 1 alpha): Lmx1a<dr>/Lmx1a<dr> PMID:14914015; Lmx1a<dr-6J>/Lmx1a<dr-6J> PMID:10444330
- Pedm42: Pedm42/Pedm42<+>
- skc44: skc44/skc44

Phenotype: belted
the appearance of a stripe of white fur around the circumference of the abdomen
Identifier: MP:0002671
Parent terms: is a abnormal coat/hair pigmentation
